# Scleroderma, Localized

Organism: Homo sapiens
Source: Harmonizome dataset CTD Gene-Disease Associations
Set type: disease
Association: gene-disease associations by manual literature curation
Measurement: association by literature curation

Genes (58):
LMNA, TNF, CSF3, VEGFA, CDA, BID, TRIM2, ACKR3, ANXA1, ABCB1, IL6, SNAPC1, ISG15, CAT, ASS1, PCNA, FAS, HSPA2, SNRPA1, H2AX, SERPINB2, BCL2, SRI, S100A4, ABCG2,
NRP1, CASP9, ACVR1C, ANKRD10, CASP3, SNHG15, GSTP1, ZNF552, DBF4, QSOX1, CDCA7, BIRC2, SRGN, CHI3L1, CCNB2, TP53, ZBTB20, INSIG1, SIK1, NUPR1, F3, BTG3, AKR1C2, MGMT, PMAIP1,
HMGA2, NCAPG, ADD3, TFPI2, JUN, ZBTB18, COL6A1, HNRNPA2B1

Link: http://ctdbase.org/detail.go?type=disease&acc=MESH:D012594
